positive regulation of vascular associated smooth muscle cell differentiation
Mus musculus, Gene Ontology annotations

Any process that activates or increases the frequency, rate or extent of vascular smooth muscle cell differentiation.

Identifier: GO:1905065
Synonyms: positive regulation of vascular smooth muscle cell differentiation; positive regulation of VSMC differentiation; up regulation of vascular associated smooth muscle cell differentiation; up regulation of vascular smooth muscle cell differentiation; up regulation of VSMC differentiation; up-regulation of vascular associated smooth muscle cell differentiation
Parent terms: is a positive regulation of smooth muscle cell differentiation; is a regulation of vascular associated smooth muscle cell differentiation
Regulates: positively regulates vascular associated smooth muscle cell differentiation
Child terms with annotated genes: positive regulation of aortic smooth muscle cell differentiation (2); positive regulation of cardiac vascular smooth muscle cell differentiation (1)
Aspect: biological process
Evidence codes: IEA electronic annotation; IMP mutant phenotype; ISO sequence orthology

Genes annotated directly (3):
- Kit (Kit proto-oncogene receptor tyrosine kinase): involved in, IEA; ISO
- Sod2 (superoxide dismutase 2, mitochondrial): involved in, IEA; ISO
- Eng (endoglin): involved in, IMP PMID:17628518

Further genes annotated to more specific terms (3):
Cth Efemp2 Gper1
